Relations of Homo sapiens PPP1R9B in curated interaction databases, through Pathway Commons

PPP1R9B interacts with AATK (IntAct/BioGRID) [PMID 35384245]; ACSL4 (BioGRID) [PMID 34591612]; ACTA1 (BioGRID) [PMID 12417592]; ACTB (BioGRID) [PMID 34079125]; ACTN2 (BioGRID) [PMID 20124353]; ACTN4 (BioGRID) [PMID 35271311]; ADRA1A (HPRD) [PMID 11154706]; ADRA1B (IntAct/HPRD) [PMID 17464283]; ADRA2A (BioGRID) [PMID 11154706]; ADRA2B (BioGRID) [PMID 11154706]; ADRA2C (BioGRID) [PMID 11154706]; AHCY (IntAct) [PMID 28877994]; ANKRD28 (IntAct/BioGRID) [PMID 24255178]; ANLN (BioGRID) [PMID 31586073]; ARHGAP24 (BioGRID) [PMID 36168627]; ARHGAP25 (BioGRID) [PMID 32203420]; ARHGAP40 (BioGRID) [PMID 32203420]; ARHGAP9 (BioGRID) [PMID 32203420]; ARHGEF11 (IntAct/BioGRID) [PMID 32203420]; ARHGEF25 (BioGRID) [PMID 32203420]; ARHGEF6 (BioGRID) [PMID 32203420]; ATG16L1 (BioGRID) [PMID 30196744]; BOD1L1 (BioGRID) [PMID 35831314]; BRCA1 (IntAct/BioGRID) [PMID 22990118, 34591612]; BRF1 (BioGRID) [PMID 30413534].
PPP1R9B interacts with BSG (BioGRID) [PMID 34709727]; CACNB3 (BioGRID) [PMID 33961781]; CALD1 (BioGRID) [PMID 35271311]; CALM1 (BioGRID) [PMID 35271311]; CALM2 (BioGRID) [PMID 35271311]; CALM3 (BioGRID) [PMID 35271311]; CAPZA2 (IntAct/BioGRID) [PMID 26496610]; CAPZB (BioGRID) [PMID 35271311]; CASQ2 (IntAct/BioGRID) [PMID 26186194, 28514442, 33961781]; CCDC61 (IntAct) [PMID 31789463]; CCDC68 (BioGRID) [PMID 33961781]; CCKAR (IntAct/HPRD) [PMID 17464283]; CCKBR (IntAct/HPRD) [PMID 17464283]; CCM2 (BioGRID) [PMID 33961781]; CCND2 (BioGRID) [PMID 33961781]; CCNF (BioGRID) [PMID 33729478]; CDC42 (BioGRID) [PMID 35271311]; CDIPT (BioGRID) [PMID 35271311]; CDK5R1 (BioGRID) [PMID 28634551]; CDK7 (IntAct/BioGRID) [PMID 32707033]; CDK9 (BioGRID) [PMID 26209609]; CDKL2 (IntAct/BioGRID) [PMID 32707033]; CDKN2A (BIND/BioGRID/HPRD) [PMID 11278317]; CEP152 (IntAct) [PMID 35709258]; CEP63 (IntAct) [PMID 35709258].
PPP1R9B interacts with CFTR (IntAct) [PMID 36012204]; CGREF1 (BioGRID) [PMID 33961781]; CHMP4B (BioGRID) [PMID 31586073]; CHRM3 (IntAct/HPRD) [PMID 17464283]; CLEC4D (BioGRID) [PMID 34709727]; CMAS (BioGRID) [PMID 34591612]; COPS3 (BioGRID) [PMID 33961781]; COPS4 (BioGRID) [PMID 35831314]; CSNK1A1L (BioGRID) [PMID 33961781]; CSTPP1 (BioGRID) [PMID 33961781]; CTBP1 (IntAct) [PMID 31041561]; CTSB (BioGRID) [PMID 34709727]; CTTN (IntAct/BioGRID) [PMID 28877994, 35271311]; CUL3 (BioGRID) [PMID 35563538]; CYP51A1 (BioGRID) [PMID 35271311]; CYTH4 (BioGRID) [PMID 33961781]; DBN1 (IntAct/BioGRID) [PMID 26496610, 33961781]; DCLK1 (IntAct/BioGRID) [PMID 32707033]; DCLK2 (IntAct/BioGRID) [PMID 32707033]; DCX (BioGRID/HPRD) [PMID 17178868, 17482550, 19094064]; DHRS2 (HPRD) [PMID 9653190]; DNAJB1 (BioGRID) [PMID 33961781]; DPP4 (BioGRID) [PMID 34709727]; DRD2 (IntAct/BioGRID/HPRD) [PMID 10391935, 17464283]; ECT2 (BioGRID) [PMID 31586073].
PPP1R9B interacts with ECT2L (BioGRID) [PMID 32203420]; ESR2 (BioGRID) [PMID 29509190]; EZR (IntAct/BioGRID) [PMID 29568061, 34079125]; FASTKD2 (BioGRID) [PMID 34591612]; FDPS (BioGRID) [PMID 35271311]; FLNA (IntAct/BioGRID) [PMID 26496610]; GABRA1 (BioGRID) [PMID 36030824]; GLDC (BioGRID) [PMID 34244482]; GOLGA1 (BioGRID) [PMID 34079125]; GRB2 (IntAct) [PMID 12577067]; H1-7 (BioGRID) [PMID 33961781]; HADHB (BioGRID) [PMID 34591612]; HASPIN (IntAct/BioGRID) [PMID 32707033]; HNRNPL (BioGRID) [PMID 28611215]; HNRNPR (BioGRID) [PMID 34591612]; IFITM1 (BioGRID) [PMID 34709727]; IFITM3 (BioGRID) [PMID 34709727]; IQGAP1 (IntAct/BioGRID) [PMID 26496610]; KIF14 (BioGRID) [PMID 31586073]; KIF20A (BioGRID) [PMID 31586073]; KIF23 (BioGRID) [PMID 31586073]; KIF3A (BioGRID) [PMID 35831314]; KRT8 (BioGRID) [PMID 34079125]; KXD1 (BioGRID) [PMID 33961781]; LIMA1 (IntAct/BioGRID) [PMID 26496610].
PPP1R9B interacts with LMTK3 (IntAct/BioGRID) [PMID 35384245]; LRRC7 (BioGRID) [PMID 20124353]; MAPK1 (HPRD) [PMID 15728359]; MAPK8IP1 (BioGRID) [PMID 33961781]; MAPRE1 (BioGRID) [PMID 35271311]; MAPT (IntAct) [PMID 35063084]; MCM10 (BioGRID) [PMID 34591612]; MECOM (BioGRID) [PMID 23858473]; MED23 (IntAct/BioGRID) [PMID 25281560]; MRPL51 (BioGRID) [PMID 33961781]; MTMR14 (BioGRID) [PMID 34591612]; MYC (BioGRID) [PMID 35013218]; MYH9 (IntAct/BioGRID) [PMID 26496610]; MYO19 (IntAct/BioGRID) [PMID 26496610]; NAA40 (BioGRID) [PMID 33916271]; NACA (BioGRID) [PMID 30948508]; NAPA (IntAct) [PMID 28877994]; NAPG (IntAct) [PMID 28877994]; NAT10 (BioGRID) [PMID 34591612]; NAV2 (BioGRID) [PMID 34591612]; NEFM (BioGRID) [PMID 28634551]; NFATC1 (BioGRID) [PMID 33961781]; NMI (BioGRID) [PMID 33961781]; NMRAL1 (BioGRID) [PMID 31796584]; NOC3L (BioGRID) [PMID 34591612].
PPP1R9B interacts with NOP56 (BioGRID) [PMID 34591612]; NRP1 (BioGRID) [PMID 34709727]; NUAK2 (IntAct/BioGRID) [PMID 32707033]; NUPR1 (BioGRID) [PMID 32780723]; OVOL2 (BioGRID) [PMID 35896951]; PAK6 (IntAct/BioGRID) [PMID 32707033]; PCM1 (IntAct/BioGRID) [PMID 26638075, 34079125]; PDHA1 (IntAct/BioGRID) [PMID 29128334]; PHGDH (IntAct) [PMID 28877994]; PIK3CA (IntAct) [PMID 34591642]; PLEKHA7 (IntAct) [PMID 28877994]; POP4 (IntAct/BioGRID) [PMID 28514442, 33961781]; PPP1CA (BIND/IntAct/BioGRID/HPRD) [PMID 10194355, 15231748, 19094064, 22321011, 25593058, 25785436 and 7 more]; PPP1CB (IntAct/BioGRID) [PMID 10194355, 25785436, 26496610, 34591612]; PPP1CC (IntAct/BioGRID) [PMID 10194355, 10391935, 15016827, 23080069, 24366813, 25785436 and 9 more]; PPP1R2 (BioGRID/HPRD) [PMID 12270929]; PPP1R3A (BioGRID) [PMID 24366813]; PPP1R9A (HPRD) [PMID 10514494]; PRKACA (BioGRID/HPRD) [PMID 12417592, 28634551]; RAD18 (BioGRID) [PMID 27377895]; RASGRF1 (BioGRID) [PMID 12531897]; RB1 (BioGRID) [PMID 33537097]; RBL1 (BioGRID) [PMID 33537097]; RBL2 (BioGRID) [PMID 33537097]; RDX (BioGRID) [PMID 34079125].
PPP1R9B interacts with RET (BioGRID) [PMID 26638075, 34079125]; RGS2 (HPRD) [PMID 17464283]; RIGI (BioGRID) [PMID 32513696]; RIPK3 (IntAct) [PMID 14743216]; RNF2 (BioGRID) [PMID 24457600]; RPL8 (BioGRID) [PMID 33961781]; RPN1 (IntAct) [PMID 28877994]; RPRD1B (IntAct) [PMID 28877994]; RPS14 (BioGRID) [PMID 33961781]; RPS6KA2 (IntAct/BioGRID) [PMID 32707033]; RPSA (IntAct) [PMID 28877994]; RRBP1 (IntAct) [PMID 28877994]; RSPRY1 (IntAct) [PMID 28877994]; SAFB (IntAct) [PMID 28877994]; SALL1 (BioGRID) [PMID 33961781]; SDC4 (IntAct) [PMID 28877994]; SEC13 (IntAct) [PMID 28877994]; SEC23A (IntAct) [PMID 28877994]; SEC23B (IntAct) [PMID 28877994]; SEC24C (IntAct) [PMID 28877994]; SEH1L (IntAct) [PMID 28877994]; SEMA7A (IntAct) [PMID 28877994]; SEPHS1 (IntAct) [PMID 28877994]; SEPTIN2 (IntAct) [PMID 28877994]; SEPTIN7 (IntAct) [PMID 28877994].
PPP1R9B interacts with SERPINH1 (IntAct) [PMID 28877994]; SET (IntAct) [PMID 28877994]; SETD1A (IntAct) [PMID 28877994]; SF1 (IntAct) [PMID 28877994]; SFPQ (IntAct) [PMID 28877994]; SGF29 (IntAct) [PMID 28877994]; SGTA (IntAct) [PMID 28877994]; SH3GL1 (IntAct) [PMID 28877994]; SH3KBP1 (IntAct) [PMID 28877994]; SHANK3 (IntAct/BioGRID) [PMID 21653829]; SHC1 (IntAct/BioGRID) [PMID 19380743]; SHKBP1 (IntAct) [PMID 28877994]; SIPA1L3 (IntAct) [PMID 28877994]; SLBP (IntAct) [PMID 28877994]; SMAD2 (IntAct) [PMID 20195357]; SMN1 (IntAct) [PMID 28877994]; SMN2 (IntAct) [PMID 28877994]; SMTN (IntAct) [PMID 28877994]; SNRNP70 (IntAct) [PMID 28877994]; SNW1 (IntAct) [PMID 28877994]; SNX27 (BioGRID) [PMID 34315543]; SNX33 (BioGRID) [PMID 33961781]; SNX9 (IntAct) [PMID 28877994]; SORBS1 (IntAct) [PMID 28877994]; SORBS2 (IntAct) [PMID 28877994].
PPP1R9B interacts with SOS2 (BioGRID) [PMID 32203420]; SOX2 (BioGRID) [PMID 21280222]; SPINT1 (IntAct) [PMID 28877994]; SPTAN1 (IntAct) [PMID 28877994]; SPTBN1 (IntAct) [PMID 28877994]; SQSTM1 (IntAct) [PMID 28877994]; SRC (IntAct) [PMID 28877994]; SRRM2 (IntAct) [PMID 28877994]; SRRT (IntAct) [PMID 28877994]; SSR1 (IntAct) [PMID 28877994]; STAU1 (BioGRID) [PMID 36232890]; STOML2 (IntAct) [PMID 28877994]; STON2 (IntAct) [PMID 28877994]; SUZ12 (BioGRID) [PMID 24457600]; SYDE2 (IntAct/BioGRID) [PMID 32203420]; SYNPO (IntAct/BioGRID) [PMID 26496610]; TBCK (IntAct/BioGRID) [PMID 32707033]; TCOF1 (BioGRID) [PMID 34591612]; TFRC (BioGRID) [PMID 34709727]; TGOLN2 (HPRD) [PMID 10514494]; THOC5 (BioGRID) [PMID 34591612]; TIAM1 (BioGRID/HPRD) [PMID 12531897]; TJP2 (BioGRID) [PMID 34079125]; TMOD1 (BioGRID) [PMID 34079125]; TMPRSS2 (BioGRID) [PMID 34709727].
PPP1R9B interacts with TOP3B (BioGRID) [PMID 34709727]; TRIM25 (BioGRID) [PMID 29117863]; TRIM37 (BioGRID) [PMID 33194618]; TRIM67 (BioGRID) [PMID 36215168]; TRMT1L (BioGRID) [PMID 34591612]; TUBA1C (BioGRID) [PMID 35831314]; UBA5 (BioGRID) [PMID 33961781]; USP14 (BioGRID) [PMID 30425250]; USP46 (IntAct/BioGRID) [PMID 19615732]; VASP (BioGRID) [PMID 34079125]; VAV1 (IntAct/BioGRID) [PMID 32203420]; VPS33B (BioGRID) [PMID 29778605]; WDR48 (IntAct/BioGRID) [PMID 19615732, 34591612]; YJU2B (BioGRID) [PMID 33961781]; ZBTB18 (IntAct) [PMID 35800763]; ZC2HC1C (BioGRID) [PMID 33961781]; ZC3H10 (BioGRID) [PMID 33961781]; ZYX (BioGRID) [PMID 34079125].